Organism: Nakaseomyces glabratus CBS 138
Source: Gene Ontology annotations
Aspect: molecular function
Evidence codes: IEA electronic annotation

Genes annotated directly: enables, IEA (4):
- CAGL0A03432g
- CAGL0K10846g
- CAGL0L08844g
- CAGL0L11924g

Further genes annotated to more specific terms (135):
- ADP1 (putative ATP-dependent permease ADP1)
- ATM1 (ATP-binding cassette Fe/S cluster precursor transporter ATM1)
- AUS1 (ATP-binding cassette sterol transporter AUS1)
- CAGL0A00517g
- CAGL0A01133g
- CAGL0A02750g
- CAGL0A02992g
- CAGL0A03498g
- CAGL0B04345g
- CAGL0C01925g
- CAGL0C03113g
- CAGL0C03135g
- CAGL0D01738g
- CAGL0D02838g
- CAGL0D03454g
- CAGL0D03674g
- CAGL0D04268g
- CAGL0D06292g
- CAGL0E02607g
- CAGL0E03355g
- CAGL0E03982g
- CAGL0E04114g
- CAGL0E04642g
- CAGL0E05874g
- CAGL0E06292g
- CAGL0E06490g
- CAGL0F00429g
- CAGL0F00451g
- CAGL0F00539g
- CAGL0F01529g
- CAGL0F02079g
- CAGL0F05269g
- CAGL0F05643g
- CAGL0F07887g
- CAGL0G04147g
- CAGL0G04367g
- CAGL0G05093g
- CAGL0G05764g
- CAGL0G06270g
- CAGL0G06908g
- CAGL0G07689g
- CAGL0G08041g
- CAGL0G08085g
- CAGL0G08272g
- CAGL0H01001g
- CAGL0H01265g
- CAGL0H04477g
- CAGL0H05071g
- CAGL0H05357g
- CAGL0H09526g
- CAGL0H09746g
- CAGL0I00858g
- CAGL0I02332g
- CAGL0I02882g
- CAGL0I03762g
- CAGL0I04312g
- CAGL0I04884g
- CAGL0I05544g
- CAGL0I07029g
- CAGL0I07645g
- CAGL0I08195g
- CAGL0I08327g
- CAGL0I09306g
- CAGL0J00715g
- CAGL0J01870g
- CAGL0J02728g
- CAGL0J04422g
- CAGL0J05412g
- CAGL0J06424g
- CAGL0K00429g
- CAGL0K02431g
- CAGL0K03113g
- CAGL0K03971g
- CAGL0K04983g
- CAGL0K05093g
- CAGL0K05511g
- CAGL0K07832g
- CAGL0K07986g
- CAGL0K08294g
- CAGL0K08910g
- CAGL0K08932g
- CAGL0K09438g
- CAGL0K09526g
- CAGL0K10472g
- CAGL0K12474g
- CAGL0L00715g
- CAGL0L01243g
- CAGL0L01419g
- CAGL0L02673g
- CAGL0L03652g
- CAGL0L04004g
- CAGL0L04422g
- CAGL0L04598g
- CAGL0L08272g
- CAGL0L08602g
- CAGL0L09581g
- CAGL0L11198g
- CAGL0L11814g
- CAGL0L11946g
- CAGL0M01408g
- CAGL0M01980g
- CAGL0M02189g
- CAGL0M03817g
- CAGL0M05423g
- CAGL0M06765g
- CAGL0M07447g
- CAGL0M07546g
- CAGL0M09559g
- CAGL0M11308g
- CAGL0M12122g
- CCC2 (Cu(2+)-transporting P-type ATPase CCC2)
- CCT8 (chaperonin-containing T-complex subunit CCT8)
- CDR1 (pleiotropic drug resistance family ABC transporter)
- DMC1 (recombinase DMC1)
- ENA1
- GEM1 (ERMES complex Ca(2+)-binding regulatory GTPase GEM1)
- IPP1 (inorganic diphosphatase IPP1)
- MDL1 (ATP-binding cassette permease MDL1)
- PDH1 (putative 2-methylcitrate dehydratase)
- PDR12 (ATP-binding cassette multidrug transporter PDR12)
- PEX1 (AAA family ATPase peroxin 1)
- PEX6 (AAA family ATPase peroxin 6)
- PMA1 (H(+)-exporting P2-type ATPase PMA1)
- PMU3 (phosphoglycerate mutase family protein)
- PXA1 (ATP-binding cassette long-chain fatty acid transporter PXA1)
- PXA2 (ATP-binding cassette long-chain fatty acid transporter PXA2)
- ROA1
- SNQ2 (pleiotropic drug resistance family ABC transporter)
- STE6 (ATP-binding cassette a-factor transporter STE6)
- SUP35 (translation termination factor GTPase eRF3)
- TEF1 (elongation factor 1-alpha)
- VIP1 (inositol polyphosphate kinase VIP1)
- YBT1 (YBT1)
- YCF1 (ATP-binding cassette glutathione S-conjugate transporter YCF1)
- YOR1 (ATP-binding cassette transporter YOR1)

GO term: hydrolase activity, acting on acid anhydrides, in phosphorus-containing anhydrides
Catalysis of the hydrolysis of any acid anhydride which contains phosphorus.
Identifier: GO:0016818
Parent terms: is a hydrolase activity, acting on acid anhydrides
Child terms with annotated genes: pyrophosphatase activity (135); RNA NAD+-cap (NAD+-forming) hydrolase activity (1)
